peptide modification
Drosophila melanogaster, Gene Ontology annotations

The covalent alteration of one or more amino acid residues within a peptide, resulting in a change in the properties of that peptide.

Identifier: GO:0031179
Parent terms: is a peptide metabolic process
Aspect: biological process
Evidence codes: IEA electronic annotation

Genes annotated directly (1):
- CG2061 (uncharacterized protein): involved in, IEA
